combined oxidative phosphorylation deficiency 2
Danio rerio, Alliance of Genome Resources disease annotations

A combined oxidative phosphorylation deficiency that has material basis in homozygous or compound heterozygous mutation in the MRPS16 gene on chromosome 10q22.2.

Identifier: DOID:0111483
Synonyms: agenesis of corpus callosum with dysmorphism and fatal lactic acidosis; COMBINED OXIDATIVE PHOSPHORYLATION DEFECT TYPE 2; COXPD2; MRPS16-RELATED CONDITION
Parent terms: is a autosomal recessive disease; is a combined oxidative phosphorylation deficiency; is a lactic acidosis; is a Agenesis of Corpus Callosum; is a Craniofacial Abnormalities
Evidence codes: IEA electronic annotation

Associated genes (1):
- mrps16 (mitochondrial ribosomal protein S16): implicated via orthology, IEA based on MRPS16 (Hsa)
